Organism: Homo sapiens
Source: Harmonizome dataset DisGeNET Gene-Phenotype Associations
Set type: phenotype
Association: gene-phenotype associations curated from genetic association studies
Measurement: genetic association by data aggregation from genome-wide association and other genetic association studies

Genes (38):
- BAZ1B (bromodomain adjacent to zinc finger domain 1B)
- BRAF (B-Raf proto-oncogene, serine/threonine kinase)
- CLIP2 (CAP-Gly domain containing linker protein 2)
- COL1A1 (collagen type I alpha 1 chain)
- COL5A1 (collagen type V alpha 1 chain)
- COL5A2 (collagen type V alpha 2 chain)
- CUL4B (cullin 4B)
- DVL1 (dishevelled segment polarity protein 1)
- DVL3 (dishevelled segment polarity protein 3)
- ELN (elastin)
- FGFR2 (fibroblast growth factor receptor 2)
- FGFR3 (fibroblast growth factor receptor 3)
- FZD2 (frizzled class receptor 2)
- GNAS (GNAS complex locus)
- GTF2I (general transcription factor IIi)
- GTF2IRD1 (GTF2I repeat domain containing 1)
- HDAC4 (histone deacetylase 4)
- KAT6B (lysine acetyltransferase 6B)
- LIMK1 (LIM domain kinase 1)
- NOTCH2 (notch receptor 2)
- NXN (nucleoredoxin)
- OCRL (OCRL inositol polyphosphate-5-phosphatase)
- OFD1 (OFD1 centriole and centriolar satellite protein)
- PDE4D (phosphodiesterase 4D)
- POLR1C (RNA polymerase I and III subunit C)
- POLR1D (RNA polymerase I and III subunit D)
- PORCN (porcupine O-acyltransferase)
- PRKAR1A (protein kinase cAMP-dependent type I regulatory subunit alpha)
- PTEN (phosphatase and tensin homolog)
- RAI1 (retinoic acid induced 1)
- RFC2 (replication factor C subunit 2)
- ROR2 (ROR family WNT receptor 2)
- RUNX2 (RUNX family transcription factor 2)
- SOBP (sine oculis binding protein homolog)
- TBL2 (transducin beta like 2)
- TCOF1 (treacle ribosome biogenesis factor 1)
- TWIST1 (twist family bHLH transcription factor 1)
- WNT5A (Wnt family member 5A)

Gene list: Open Bite
Visible space between the dental arches in occlusion. (Human Phenotype Ontology, HP_0010807)
Link: https://www.disgenet.org/browser/0/1/0/C0266061
